microRNA set: positive regulation of neuron projection development (GO:0010976)
Species: Homo sapiens
Database: miEAA, GO Annotations indirect mature

microRNAs (943):
hsa-let-7a-5p, hsa-let-7b-5p, hsa-let-7c-3p, hsa-let-7c-5p, hsa-let-7d-5p, hsa-let-7e-5p, hsa-let-7f-5p, hsa-let-7g-5p, hsa-let-7i-5p, hsa-miR-1-3p, hsa-miR-1-5p, hsa-miR-101-3p, hsa-miR-103a-3p, hsa-miR-105-5p, hsa-miR-106b-5p, hsa-miR-107, hsa-miR-10a-3p, hsa-miR-10a-5p, hsa-miR-10b-3p, hsa-miR-10b-5p, hsa-miR-1183, hsa-miR-1204, hsa-miR-1207-5p, hsa-miR-1208, hsa-miR-122-3p,
hsa-miR-122-5p, hsa-miR-1224-3p, hsa-miR-1228-3p, hsa-miR-1229-3p, hsa-miR-1229-5p, hsa-miR-122b-5p, hsa-miR-1234-3p, hsa-miR-1237-3p, hsa-miR-1238-3p, hsa-miR-1238-5p, hsa-miR-124-3p, hsa-miR-1245a, hsa-miR-1247-3p, hsa-miR-1248, hsa-miR-1251-3p, hsa-miR-1252-3p, hsa-miR-1252-5p, hsa-miR-1255a, hsa-miR-1255b-5p, hsa-miR-125a-3p, hsa-miR-125a-5p, hsa-miR-125b-5p, hsa-miR-126-3p, hsa-miR-1260a, hsa-miR-1260b,
hsa-miR-1262, hsa-miR-1265, hsa-miR-1268a, hsa-miR-1268b, hsa-miR-1272, hsa-miR-1273h-5p, hsa-miR-1276, hsa-miR-1277-5p, hsa-miR-128-3p, hsa-miR-1285-3p, hsa-miR-1286, hsa-miR-129-1-3p, hsa-miR-129-2-3p, hsa-miR-129-5p, hsa-miR-1293, hsa-miR-1296-3p, hsa-miR-1297, hsa-miR-1299, hsa-miR-1301-3p, hsa-miR-1303, hsa-miR-1304-3p, hsa-miR-1305, hsa-miR-1306-5p, hsa-miR-130b-5p, hsa-miR-132-3p,
hsa-miR-132-5p, hsa-miR-1321, hsa-miR-1323, hsa-miR-1324, hsa-miR-134-5p, hsa-miR-1343-5p, hsa-miR-135a-3p, hsa-miR-136-3p, hsa-miR-136-5p, hsa-miR-137-3p, hsa-miR-138-2-3p, hsa-miR-138-5p, hsa-miR-139-5p, hsa-miR-140-3p, hsa-miR-140-5p, hsa-miR-142-3p, hsa-miR-142-5p, hsa-miR-143-5p, hsa-miR-145-3p, hsa-miR-145-5p, hsa-miR-146a-3p, hsa-miR-147a, hsa-miR-149-3p, hsa-miR-149-5p, hsa-miR-150-5p,
hsa-miR-151a-3p, hsa-miR-1537-3p, hsa-miR-154-3p, hsa-miR-154-5p, hsa-miR-155-3p, hsa-miR-155-5p, hsa-miR-15a-5p, hsa-miR-15b-5p, hsa-miR-16-5p, hsa-miR-17-3p, hsa-miR-17-5p, hsa-miR-181a-3p, hsa-miR-181b-5p, hsa-miR-181d-5p, hsa-miR-182-5p, hsa-miR-1827, hsa-miR-183-3p, hsa-miR-185-3p, hsa-miR-185-5p, hsa-miR-186-3p, hsa-miR-186-5p, hsa-miR-187-5p, hsa-miR-188-3p, hsa-miR-18a-3p, hsa-miR-18a-5p,
hsa-miR-18b-5p, hsa-miR-1908-5p, hsa-miR-1909-3p, hsa-miR-1909-5p, hsa-miR-190a-3p, hsa-miR-190a-5p, hsa-miR-191-3p, hsa-miR-1910-3p, hsa-miR-192-3p, hsa-miR-192-5p, hsa-miR-193b-3p, hsa-miR-194-5p, hsa-miR-195-5p, hsa-miR-196a-3p, hsa-miR-196a-5p, hsa-miR-197-3p, hsa-miR-197-5p, hsa-miR-1976, hsa-miR-198, hsa-miR-199a-3p, hsa-miR-199a-5p, hsa-miR-199b-5p, hsa-miR-19a-3p, hsa-miR-19b-3p, hsa-miR-200b-3p,
hsa-miR-200c-3p, hsa-miR-203a-3p, hsa-miR-203a-5p, hsa-miR-204-5p, hsa-miR-205-3p, hsa-miR-205-5p, hsa-miR-2053, hsa-miR-206, hsa-miR-20a-5p, hsa-miR-20b-5p, hsa-miR-21-5p, hsa-miR-210-3p, hsa-miR-210-5p, hsa-miR-211-3p, hsa-miR-2110, hsa-miR-2113, hsa-miR-2115-3p, hsa-miR-214-3p, hsa-miR-215-5p, hsa-miR-216b-3p, hsa-miR-218-5p, hsa-miR-22-3p, hsa-miR-221-3p, hsa-miR-222-3p, hsa-miR-223-3p,
hsa-miR-224-3p, hsa-miR-224-5p, hsa-miR-2276-5p, hsa-miR-2278, hsa-miR-2355-5p, hsa-miR-2392, hsa-miR-23a-5p, hsa-miR-23b-3p, hsa-miR-23b-5p, hsa-miR-24-3p, hsa-miR-2467-3p, hsa-miR-2467-5p, hsa-miR-25-3p, hsa-miR-2681-3p, hsa-miR-26a-1-3p, hsa-miR-26a-5p, hsa-miR-26b-5p, hsa-miR-27a-3p, hsa-miR-27b-3p, hsa-miR-2861, hsa-miR-296-3p, hsa-miR-29a-3p, hsa-miR-29b-2-5p, hsa-miR-29b-3p, hsa-miR-29c-3p,
hsa-miR-302a-3p, hsa-miR-302a-5p, hsa-miR-302b-3p, hsa-miR-302c-3p, hsa-miR-302d-3p, hsa-miR-302e, hsa-miR-302f, hsa-miR-3074-3p, hsa-miR-30a-3p, hsa-miR-30a-5p, hsa-miR-30b-3p, hsa-miR-30b-5p, hsa-miR-30c-1-3p, hsa-miR-30c-2-3p, hsa-miR-30c-5p, hsa-miR-30d-3p, hsa-miR-30d-5p, hsa-miR-30e-3p, hsa-miR-30e-5p, hsa-miR-31-3p, hsa-miR-31-5p, hsa-miR-3119, hsa-miR-3120-3p, hsa-miR-3121-3p, hsa-miR-3121-5p,
hsa-miR-3122, hsa-miR-3124-3p, hsa-miR-3125, hsa-miR-3126-5p, hsa-miR-3127-5p, hsa-miR-3130-3p, hsa-miR-3132, hsa-miR-3135b, hsa-miR-3136-5p, hsa-miR-3141, hsa-miR-3144-5p, hsa-miR-3145-3p, hsa-miR-3145-5p, hsa-miR-3148, hsa-miR-3150a-3p, hsa-miR-3151-5p, hsa-miR-3152-3p, hsa-miR-3154, hsa-miR-3158-3p, hsa-miR-3162-3p, hsa-miR-3166, hsa-miR-3173-3p, hsa-miR-3174, hsa-miR-3175, hsa-miR-3176,
hsa-miR-3179, hsa-miR-3183, hsa-miR-3185, hsa-miR-3187-3p, hsa-miR-3187-5p, hsa-miR-3190-5p, hsa-miR-3191-3p, hsa-miR-3194-3p, hsa-miR-32-3p, hsa-miR-32-5p, hsa-miR-3202, hsa-miR-320a-3p, hsa-miR-320b, hsa-miR-320c, hsa-miR-320d, hsa-miR-320e, hsa-miR-323a-3p, hsa-miR-324-5p, hsa-miR-326, hsa-miR-328-5p, hsa-miR-329-3p, hsa-miR-330-3p, hsa-miR-330-5p, hsa-miR-331-3p, hsa-miR-335-3p,
hsa-miR-335-5p, hsa-miR-337-3p, hsa-miR-338-3p, hsa-miR-339-5p, hsa-miR-33a-3p, hsa-miR-340-3p, hsa-miR-340-5p, hsa-miR-345-3p, hsa-miR-345-5p, hsa-miR-34a-5p, hsa-miR-34b-3p, hsa-miR-3606-3p, hsa-miR-361-5p, hsa-miR-3611, hsa-miR-3612, hsa-miR-3613-3p, hsa-miR-3614-5p, hsa-miR-3617-3p, hsa-miR-3619-5p, hsa-miR-362-3p, hsa-miR-3620-3p, hsa-miR-363-3p, hsa-miR-363-5p, hsa-miR-3646, hsa-miR-3652,
hsa-miR-3658, hsa-miR-365a-3p, hsa-miR-365a-5p, hsa-miR-365b-5p, hsa-miR-3662, hsa-miR-3663-3p, hsa-miR-3663-5p, hsa-miR-3665, hsa-miR-3667-3p, hsa-miR-3668, hsa-miR-367-3p, hsa-miR-3672, hsa-miR-3675-3p, hsa-miR-3679-3p, hsa-miR-3681-5p, hsa-miR-3685, hsa-miR-3688-3p, hsa-miR-3689a-3p, hsa-miR-3689b-3p, hsa-miR-3689c, hsa-miR-3689d, hsa-miR-3714, hsa-miR-372-3p, hsa-miR-372-5p, hsa-miR-373-3p,
hsa-miR-374a-3p, hsa-miR-374a-5p, hsa-miR-375-3p, hsa-miR-377-3p, hsa-miR-377-5p, hsa-miR-378a-5p, hsa-miR-383-3p, hsa-miR-383-5p, hsa-miR-384, hsa-miR-3907, hsa-miR-3908, hsa-miR-3912-5p, hsa-miR-3913-5p, hsa-miR-3915, hsa-miR-3916, hsa-miR-3922-3p, hsa-miR-3924, hsa-miR-3925-3p, hsa-miR-3926, hsa-miR-3928-3p, hsa-miR-3929, hsa-miR-3934-3p, hsa-miR-3934-5p, hsa-miR-3941, hsa-miR-3942-3p,
hsa-miR-3944-5p, hsa-miR-3977, hsa-miR-410-3p, hsa-miR-412-3p, hsa-miR-423-3p, hsa-miR-424-5p, hsa-miR-4252, hsa-miR-4253, hsa-miR-4257, hsa-miR-4261, hsa-miR-4270, hsa-miR-4271, hsa-miR-4278, hsa-miR-4279, hsa-miR-4280, hsa-miR-4282, hsa-miR-4283, hsa-miR-4287, hsa-miR-429, hsa-miR-4291, hsa-miR-4292, hsa-miR-4294, hsa-miR-4297, hsa-miR-4306, hsa-miR-4307,
hsa-miR-4308, hsa-miR-4319, hsa-miR-432-3p, hsa-miR-432-5p, hsa-miR-4324, hsa-miR-4327, hsa-miR-4328, hsa-miR-4330, hsa-miR-4424, hsa-miR-4427, hsa-miR-4428, hsa-miR-4429, hsa-miR-4430, hsa-miR-4433b-3p, hsa-miR-4434, hsa-miR-4435, hsa-miR-4436b-3p, hsa-miR-4439, hsa-miR-4441, hsa-miR-4443, hsa-miR-4446-3p, hsa-miR-4446-5p, hsa-miR-4447, hsa-miR-4452, hsa-miR-4454,
hsa-miR-4456, hsa-miR-4458, hsa-miR-4465, hsa-miR-4468, hsa-miR-4470, hsa-miR-4471, hsa-miR-4472, hsa-miR-4473, hsa-miR-4474-5p, hsa-miR-4475, hsa-miR-4477b, hsa-miR-4478, hsa-miR-448, hsa-miR-4481, hsa-miR-4483, hsa-miR-4486, hsa-miR-4489, hsa-miR-4492, hsa-miR-4498, hsa-miR-4500, hsa-miR-4502, hsa-miR-4505, hsa-miR-450a-1-3p, hsa-miR-450a-2-3p, hsa-miR-4510,
hsa-miR-4513, hsa-miR-4514, hsa-miR-4516, hsa-miR-451a, hsa-miR-451b, hsa-miR-452-3p, hsa-miR-4524a-3p, hsa-miR-4533, hsa-miR-4537, hsa-miR-454-5p, hsa-miR-455-3p, hsa-miR-4632-3p, hsa-miR-4632-5p, hsa-miR-4635, hsa-miR-4637, hsa-miR-4638-5p, hsa-miR-4639-3p, hsa-miR-4643, hsa-miR-4644, hsa-miR-4645-5p, hsa-miR-4649-3p, hsa-miR-4649-5p, hsa-miR-4650-5p, hsa-miR-4651, hsa-miR-4652-5p,
hsa-miR-466, hsa-miR-4660, hsa-miR-4662a-5p, hsa-miR-4667-5p, hsa-miR-4668-5p, hsa-miR-4670-3p, hsa-miR-4671-3p, hsa-miR-4673, hsa-miR-4677-3p, hsa-miR-4679, hsa-miR-4680-3p, hsa-miR-4684-5p, hsa-miR-4685-3p, hsa-miR-4687-5p, hsa-miR-4691-5p, hsa-miR-4692, hsa-miR-4694-5p, hsa-miR-4695-5p, hsa-miR-4696, hsa-miR-4699-3p, hsa-miR-4700-5p, hsa-miR-4701-3p, hsa-miR-4701-5p, hsa-miR-4704-3p, hsa-miR-4704-5p,
hsa-miR-4705, hsa-miR-4707-5p, hsa-miR-4709-3p, hsa-miR-4714-5p, hsa-miR-4716-3p, hsa-miR-4720-5p, hsa-miR-4722-3p, hsa-miR-4722-5p, hsa-miR-4723-3p, hsa-miR-4724-3p, hsa-miR-4725-3p, hsa-miR-4728-5p, hsa-miR-4731-3p, hsa-miR-4731-5p, hsa-miR-4732-3p, hsa-miR-4735-3p, hsa-miR-4735-5p, hsa-miR-4736, hsa-miR-4738-3p, hsa-miR-4738-5p, hsa-miR-4739, hsa-miR-4740-3p, hsa-miR-4745-5p, hsa-miR-4747-5p, hsa-miR-4751,
hsa-miR-4755-3p, hsa-miR-4755-5p, hsa-miR-4756-5p, hsa-miR-4758-5p, hsa-miR-4760-5p, hsa-miR-4761-3p, hsa-miR-4761-5p, hsa-miR-4762-3p, hsa-miR-4763-3p, hsa-miR-4763-5p, hsa-miR-4766-5p, hsa-miR-4768-3p, hsa-miR-4769-3p, hsa-miR-4775, hsa-miR-4776-3p, hsa-miR-4786-5p, hsa-miR-4789-3p, hsa-miR-4793-3p, hsa-miR-4793-5p, hsa-miR-4799-5p, hsa-miR-4801, hsa-miR-483-3p, hsa-miR-484, hsa-miR-485-3p, hsa-miR-485-5p,
hsa-miR-487a-3p, hsa-miR-487b-3p, hsa-miR-488-3p, hsa-miR-490-3p, hsa-miR-490-5p, hsa-miR-491-3p, hsa-miR-491-5p, hsa-miR-493-3p, hsa-miR-494-3p, hsa-miR-497-5p, hsa-miR-498-5p, hsa-miR-5000-5p, hsa-miR-5001-5p, hsa-miR-5002-5p, hsa-miR-5006-3p, hsa-miR-500b-3p, hsa-miR-5010-3p, hsa-miR-5011-5p, hsa-miR-504-3p, hsa-miR-5047, hsa-miR-505-5p, hsa-miR-506-5p, hsa-miR-508-5p, hsa-miR-5088-5p, hsa-miR-509-3p,
hsa-miR-5091, hsa-miR-5093, hsa-miR-510-5p, hsa-miR-512-3p, hsa-miR-512-5p, hsa-miR-513a-3p, hsa-miR-513a-5p, hsa-miR-513c-3p, hsa-miR-515-5p, hsa-miR-516a-3p, hsa-miR-517a-3p, hsa-miR-517c-3p, hsa-miR-5187-3p, hsa-miR-5189-3p, hsa-miR-5189-5p, hsa-miR-5193, hsa-miR-5196-3p, hsa-miR-5196-5p, hsa-miR-519a-3p, hsa-miR-519b-3p, hsa-miR-519c-3p, hsa-miR-519d-3p, hsa-miR-519e-5p, hsa-miR-520a-3p, hsa-miR-520b-3p,
hsa-miR-520c-3p, hsa-miR-520d-3p, hsa-miR-520e-3p, hsa-miR-520f-3p, hsa-miR-520f-5p, hsa-miR-522-3p, hsa-miR-526b-5p, hsa-miR-539-5p, hsa-miR-541-3p, hsa-miR-541-5p, hsa-miR-542-3p, hsa-miR-545-3p, hsa-miR-548a-3p, hsa-miR-548aa, hsa-miR-548ao-5p, hsa-miR-548ap-3p, hsa-miR-548ar-3p, hsa-miR-548as-3p, hsa-miR-548at-5p, hsa-miR-548av-5p, hsa-miR-548ax, hsa-miR-548az-3p, hsa-miR-548az-5p, hsa-miR-548c-3p, hsa-miR-548e-3p,
hsa-miR-548e-5p, hsa-miR-548f-3p, hsa-miR-548g-3p, hsa-miR-548k, hsa-miR-548n, hsa-miR-548o-3p, hsa-miR-548p, hsa-miR-548q, hsa-miR-548s, hsa-miR-548t-3p, hsa-miR-548t-5p, hsa-miR-548v, hsa-miR-550b-3p, hsa-miR-551b-5p, hsa-miR-555, hsa-miR-556-3p, hsa-miR-5581-5p, hsa-miR-5582-3p, hsa-miR-5586-5p, hsa-miR-5587-3p, hsa-miR-5587-5p, hsa-miR-5589-3p, hsa-miR-5590-3p, hsa-miR-561-3p, hsa-miR-561-5p,
hsa-miR-562, hsa-miR-564, hsa-miR-5680, hsa-miR-5681a, hsa-miR-5682, hsa-miR-5689, hsa-miR-569, hsa-miR-5690, hsa-miR-5691, hsa-miR-5692a, hsa-miR-5692b, hsa-miR-5692c, hsa-miR-5693, hsa-miR-5694, hsa-miR-5696, hsa-miR-5697, hsa-miR-5698, hsa-miR-570-3p, hsa-miR-5703, hsa-miR-574-3p, hsa-miR-574-5p, hsa-miR-576-3p, hsa-miR-577, hsa-miR-578, hsa-miR-5787,
hsa-miR-579-3p, hsa-miR-581, hsa-miR-585-3p, hsa-miR-586, hsa-miR-588, hsa-miR-589-3p, hsa-miR-590-3p, hsa-miR-595, hsa-miR-603, hsa-miR-605-3p, hsa-miR-605-5p, hsa-miR-607, hsa-miR-6072, hsa-miR-6073, hsa-miR-608, hsa-miR-6081, hsa-miR-6083, hsa-miR-6086, hsa-miR-612, hsa-miR-6124, hsa-miR-6127, hsa-miR-6128, hsa-miR-6129, hsa-miR-613, hsa-miR-6130,
hsa-miR-6131, hsa-miR-6132, hsa-miR-6133, hsa-miR-615-3p, hsa-miR-617, hsa-miR-618, hsa-miR-619-3p, hsa-miR-622, hsa-miR-624-3p, hsa-miR-625-5p, hsa-miR-628-5p, hsa-miR-633, hsa-miR-636, hsa-miR-637, hsa-miR-639, hsa-miR-642a-5p, hsa-miR-645, hsa-miR-646, hsa-miR-649, hsa-miR-6499-3p, hsa-miR-650, hsa-miR-6500-3p, hsa-miR-6501-3p, hsa-miR-6507-3p, hsa-miR-6507-5p,
hsa-miR-651-3p, hsa-miR-651-5p, hsa-miR-6510-5p, hsa-miR-6511a-5p, hsa-miR-6512-3p, hsa-miR-6513-3p, hsa-miR-6513-5p, hsa-miR-6516-5p, hsa-miR-652-5p, hsa-miR-654-5p, hsa-miR-655-3p, hsa-miR-659-3p, hsa-miR-660-3p, hsa-miR-661, hsa-miR-664b-3p, hsa-miR-665, hsa-miR-670-3p, hsa-miR-670-5p, hsa-miR-6715a-3p, hsa-miR-6715b-3p, hsa-miR-6719-3p, hsa-miR-6720-5p, hsa-miR-6722-3p, hsa-miR-6727-3p, hsa-miR-6729-5p,
hsa-miR-6730-5p, hsa-miR-6731-5p, hsa-miR-6732-5p, hsa-miR-6734-3p, hsa-miR-6735-5p, hsa-miR-6736-3p, hsa-miR-6736-5p, hsa-miR-6740-3p, hsa-miR-6742-3p, hsa-miR-6744-5p, hsa-miR-6745, hsa-miR-6746-5p, hsa-miR-6747-3p, hsa-miR-6748-3p, hsa-miR-6748-5p, hsa-miR-6749-3p, hsa-miR-6750-5p, hsa-miR-6752-3p, hsa-miR-6752-5p, hsa-miR-6754-3p, hsa-miR-6754-5p, hsa-miR-6755-5p, hsa-miR-6756-3p, hsa-miR-6756-5p, hsa-miR-6759-3p,
hsa-miR-6760-3p, hsa-miR-6761-5p, hsa-miR-6763-3p, hsa-miR-6763-5p, hsa-miR-6766-5p, hsa-miR-6768-3p, hsa-miR-6769a-5p, hsa-miR-6769b-3p, hsa-miR-6769b-5p, hsa-miR-6770-5p, hsa-miR-6771-3p, hsa-miR-6771-5p, hsa-miR-6773-3p, hsa-miR-6774-3p, hsa-miR-6774-5p, hsa-miR-6776-5p, hsa-miR-6778-3p, hsa-miR-6779-3p, hsa-miR-6779-5p, hsa-miR-6780a-5p, hsa-miR-6780b-5p, hsa-miR-6782-5p, hsa-miR-6785-3p, hsa-miR-6785-5p, hsa-miR-6786-3p,
hsa-miR-6787-3p, hsa-miR-6788-5p, hsa-miR-6789-5p, hsa-miR-6790-3p, hsa-miR-6791-3p, hsa-miR-6791-5p, hsa-miR-6792-3p, hsa-miR-6794-3p, hsa-miR-6794-5p, hsa-miR-6795-3p, hsa-miR-6795-5p, hsa-miR-6796-3p, hsa-miR-6798-5p, hsa-miR-6799-5p, hsa-miR-6801-3p, hsa-miR-6802-5p, hsa-miR-6805-3p, hsa-miR-6805-5p, hsa-miR-6807-5p, hsa-miR-6808-5p, hsa-miR-6809-5p, hsa-miR-6810-3p, hsa-miR-6810-5p, hsa-miR-6814-5p, hsa-miR-6815-5p,
hsa-miR-6817-3p, hsa-miR-6817-5p, hsa-miR-6818-5p, hsa-miR-6821-3p, hsa-miR-6822-5p, hsa-miR-6823-5p, hsa-miR-6824-5p, hsa-miR-6825-5p, hsa-miR-6826-3p, hsa-miR-6827-3p, hsa-miR-6829-3p, hsa-miR-6829-5p, hsa-miR-6830-5p, hsa-miR-6835-5p, hsa-miR-6836-5p, hsa-miR-6837-3p, hsa-miR-6838-3p, hsa-miR-6838-5p, hsa-miR-6841-5p, hsa-miR-6842-5p, hsa-miR-6843-3p, hsa-miR-6844, hsa-miR-6846-3p, hsa-miR-6846-5p, hsa-miR-6847-5p,
hsa-miR-6848-3p, hsa-miR-6848-5p, hsa-miR-6849-3p, hsa-miR-6849-5p, hsa-miR-6850-3p, hsa-miR-6851-5p, hsa-miR-6855-3p, hsa-miR-6857-3p, hsa-miR-6857-5p, hsa-miR-6859-5p, hsa-miR-6860, hsa-miR-6861-3p, hsa-miR-6862-5p, hsa-miR-6863, hsa-miR-6864-3p, hsa-miR-6864-5p, hsa-miR-6865-3p, hsa-miR-6865-5p, hsa-miR-6867-5p, hsa-miR-6868-3p, hsa-miR-6870-3p, hsa-miR-6871-3p, hsa-miR-6873-3p, hsa-miR-6873-5p, hsa-miR-6874-5p,
hsa-miR-6875-5p, hsa-miR-6879-3p, hsa-miR-6879-5p, hsa-miR-6880-5p, hsa-miR-6881-3p, hsa-miR-6882-3p, hsa-miR-6883-3p, hsa-miR-6883-5p, hsa-miR-6884-5p, hsa-miR-6885-3p, hsa-miR-6885-5p, hsa-miR-6887-3p, hsa-miR-6887-5p, hsa-miR-6891-3p, hsa-miR-6891-5p, hsa-miR-6892-3p, hsa-miR-6893-5p, hsa-miR-6894-3p, hsa-miR-6895-3p, hsa-miR-7-5p, hsa-miR-7106-5p, hsa-miR-7107-5p, hsa-miR-7109-3p, hsa-miR-7109-5p, hsa-miR-7110-3p,
hsa-miR-7110-5p, hsa-miR-7151-3p, hsa-miR-7151-5p, hsa-miR-7152-3p, hsa-miR-7155-5p, hsa-miR-7160-5p, hsa-miR-7515, hsa-miR-759, hsa-miR-761, hsa-miR-762, hsa-miR-764, hsa-miR-765, hsa-miR-766-3p, hsa-miR-767-5p, hsa-miR-769-5p, hsa-miR-7703, hsa-miR-7843-5p, hsa-miR-7845-5p, hsa-miR-7847-3p, hsa-miR-7849-3p, hsa-miR-7850-5p, hsa-miR-7851-3p, hsa-miR-7852-3p, hsa-miR-7853-5p, hsa-miR-7974,
hsa-miR-7976, hsa-miR-7977, hsa-miR-8054, hsa-miR-8055, hsa-miR-8059, hsa-miR-8061, hsa-miR-8062, hsa-miR-8065, hsa-miR-8066, hsa-miR-8074, hsa-miR-8079, hsa-miR-8085, hsa-miR-8089, hsa-miR-8485, hsa-miR-873-5p, hsa-miR-874-5p, hsa-miR-875-3p, hsa-miR-877-3p, hsa-miR-891a-3p, hsa-miR-892c-5p, hsa-miR-9-3p, hsa-miR-9-5p, hsa-miR-922, hsa-miR-92a-1-5p, hsa-miR-92a-2-5p,
hsa-miR-92a-3p, hsa-miR-92b-3p, hsa-miR-93-5p, hsa-miR-938, hsa-miR-939-3p, hsa-miR-939-5p, hsa-miR-940, hsa-miR-941, hsa-miR-942-3p, hsa-miR-942-5p, hsa-miR-943, hsa-miR-95-5p, hsa-miR-9500, hsa-miR-96-5p, hsa-miR-98-5p, hsa-miR-99a-3p, hsa-miR-99a-5p, hsa-miR-99b-3p
